Organism: Mus musculus
Source: CellMarker 2.0
Tissue: Liver
Condition: normal

Marker genes (9):
- Cd34 (CD34 antigen): experiment (PMID 35278227)
- Clec3b (C-type lectin domain family 3, member b): experiment (PMID 35278227)
- Col15a1 (collagen, type XV, alpha 1): experiment (PMID 35278227)
- Entpd2 (ectonucleoside triphosphate diphosphohydrolase 2): experiment (PMID 35278227)
- Fbln2 (fibulin 2): experiment (PMID 35278227)
- Gli1 (GLI-Kruppel family member GLI1): experiment (PMID 35278227)
- Lrat (lecithin-retinol acyltransferase (phosphatidylcholine-retinol-O-acyltransferase)): experiment (PMID 33817801)
- Pdgfra (platelet derived growth factor receptor, alpha polypeptide): experiment (PMID 33817801)
- Thy1 (thymus cell antigen 1, theta): reported as CD90; experiment (PMID 35278227)

Cell type: Fibroblast, Liver
Cell Ontology: CL:0000057
Papers: Perivenous Stellate Cells Are the Main Source of Myofibroblasts and Cancer-Associated Fibroblasts Formed After Chronic Liver Injuries. Hepatology (Baltimore, Md.) 2021 (PMID 33817801) | Portal Fibroblast with mesenchymal stem cell features form a reservoir of proliferative myoFibroblast in liver fibrosis. Hepatology (Baltimore, Md.) 2022 (PMID 35278227)
